Mouse Motor Cortex-cross-species cluster-Chandelier Neuron
Mus musculus, Enrichr library Azimuth 2023

Set type: marker genes of a cell type
Resource: https://azimuth.hubmapconsortium.org/

Genes (9):
- 4933432K03Rik (RIKEN cDNA 4933432K03 gene)
- A830036E02Rik (RIKEN cDNA A830036E02 gene)
- Epb41l4a (erythrocyte membrane protein band 4.1 like 4a)
- Gm44129
- Kit (Kit proto-oncogene receptor tyrosine kinase)
- Mctp2 (multiple C2 domains, transmembrane 2)
- Mme (membrane metallo endopeptidase)
- Pde3a (phosphodiesterase 3A, cGMP inhibited)
- Unc5b (unc-5 netrin receptor B)
